Organism: Mus musculus (genes given as human orthologs)
Source: Harmonizome dataset Allen Brain Atlas Adult Mouse Brain Tissue Gene Expression Profiles
Set type: tissue
Association: gene-tissue associations by differential expression of gene across tissues
Measurement: gene expression by in situ hybridization

High expression (1020):
PGLS, CFAP53, EFCAB6, ANKH, JMY, TGFBRAP1, CFAP96, BPIFC, LMNTD2, PIGH, C19orf25, GEN1, RNF216, TLR7, RRP36, BEST2, PI4K2A, AOC2, HNRNPH2, TANGO2, HDX, APEX1, GALK2, HMGXB4, CRACR2B,
ANKRD13C, DNAJC18, DHX38, SYT3, SIGLEC1, MYH4, RNASE11, TAF6L, ASCL2, ZNF212, SUN5, UGT2A3, CGRRF1, SPICE1, HAPSTR1, PPP2R5E, TFDP2, AP1M1, ZCWPW2, THBS2, TMCC3, MRPS12, NDUFB3, RUNX3, FAF1,
ZZZ3, ECSCR, OTUD4, ULK1, PRPF6, MISP, MYDGF, XPO4, KCNQ4, ACTB, HBP1, ARPC5L, CTSB, RAB10, NFASC, MDGA2, NUP85, SPRTN, SAMD4A, PCDHGB5, OSBPL6, FAHD1, HAPLN1, CDKN2AIP, TRAPPC3,
EIF1AY, PRCP, WDR72, LRIG2, PTCD3, PLCD4, BRICD5, CHRAC1, TMEM71, TNS4, SDR9C7, RNF157, TBCB, POC5, CST9L, GJB5, NAALAD2, UFM1, HCCS, FRAT2, EVI2A, RNASE6, ADAMTSL3, S100A3, CENPU,
ZSWIM8, MGAT3, TEKT5, CBX4, ZC3H12C, SLC9A1, ACO2, LAMTOR4, GPR18, TEAD2, KAZALD1, ADPRHL1, TSLIG3C, BFAR, CYB5B, EYA4, BACC1, VSNL1, POLD3, RNASEH2A, ASPNAT, LOC100652824, RUVBL1, CBLC, GLRX,
NUDT11, PAX8, DDA1, TSC22D2, EAF1, GDPGP1, EMILIN1, BLVRA, FBLN7, C6orf47, DPF2, NECTIN4, HIGD1B, KMT2B, ADCY4, ECI2, MTA3, AMOTL2, RAB38, EXO5, TTLL1, SKP1, SPR, PRPS2, CWF19L2,
GLUD1, NDUFS6, SPTA1, ACBD6, RNF208, NDRG1, MRPL16, TNFRSF13B, LYSMD2, B4GALT2, FLYWCH1, TMEM242, EP400, ARMC6, BACE1, BAZ2A, SPIRE2, SHARPIN, MRPL45, COX11, TMEM216, ELMOD3, RPS18, OR1N2, FIRRM,
SLAIN1, LOC101928761, SEPTIN14, TNK2, PRELID3A, TOM1L2, ADSS1, FN1, F10, HAPLN4, EML4, FBXO16, GPAA1, SVIP, CPM, ADGRG2, GPR68, PGAP6, PTHLH, LRP3, ENTPD7, RANBP3, HIP1, HIGD1A, FRMD5,
PSMG1, PFN2, ZBTB22, SPAG1, ANTXR1, TMEM234, NDUFV1, MAFB, C2orf76, BCL2A1, EIF3A, PIGZ, ERI2, ZNF438, NACC2, IFT88, GEMIN7, SKA2, EMID1, NEK4, NOM1, GARIN2, GAS2, PDE6D, HSCB,
LRRC25, SEC13, RABGEF1, DNAJC8, CCDC85B, SDHA, PRMT9, CTNNAL1, SCP2, OTOP2, KCNJ13, DDX56, POLR1E, TPRA1, HABP4, COPS9, S1PR2, GPN1, MTRES1, GGACT, DEPDC1, MAPK6, CBX3, CSAD, DOK7,
GPANK1, THOC1, NHERF2, SYNCRIP, TRABD, DAD1, GIMAP1-GIMAP5, MUCL3, RIBC2, GLP2R, XAF1, NIT1, SLC9A7, PLD1, IQCF5, FAP, ACSL6, OTOA, PGLYRP2, EEFSEC, CFAP119, PRRT3, FBXO40, RENBP, SNPH,
RSPO4, SELENOT, PCID2, NUP54, INTS2, PLPP4, BNIP3, MUM1, REEP4, C19orf81, RHBDD3, PAQR9, CYP2C8, FAM174C, CXCR6, MEGF11, ATXN2, CNFN, TRNAU1AP, EZH1, ZFP42, CYP4F8, SCRT1, PTTG1, TICRR,
CDC42BPG, NHP2, TRAF3IP3, ST8SIA1, GHITM, PLS1, CCSER2, SLC9A8, CTR9, THG1L, SSTR3, BCO1, UBE2V1, TRMT10B, C2CD3, GSC, ERCC6L2, CCDC146, ESYT1, ARFGEF2, CRISP2, SACK1E, SPATA20, CMC1, TRIM71,
OR9Q1, ZKSCAN2, NFS1, CDC25A, GLUL, GPT, BCL7B, MAP3K13, RHOBTB1, FASTKD1, BCL2L15, ZNF654, TRIM2, LRP2BP, CC2D1B, ACTBL2, CCR1, VPS16, FCHSD2, ANKRD16, LEP, ZZEF1, HNRNPA2B1, AHCYL1, SLC16A11,
KANK4, NAT9, ASXL2, TMEM101, ZNF454, GNPAT, DDIT4, FGF12, LDLRAP1, MPPE1, NR1I3, SLCO4A1, SSC4D, TCAP, AP5Z1, NMUR1, DNMBP, CITED1, CARD9, MTHFD1L, GPR84, LITAF, GBGT1, MMS22L, COPA,
ATP1A4, TNFRSF21, TRIM68, COQ6, TMEM255B, OSCP1, UBE4B, STOML2, UBE2F, TIMM8B, ANKRD11, MFSD2B, RFTN2, SLC38A2, BTRC, SSRP1, MCEE, CHRNE, HNRNPM, GPR61, GFI1, NCBP1, RUNDC1, NANS, LMOD2,
MRPL20, TSEN15, ZFYVE1, ZNG1A, ORAI3, ANTXR2, CEP290, G6PC2, GUSB, GNPDA1, TOMM34, C1orf216, ZNF597, FERMT3, TSPAN32, ZMAT1, RPS6KB1, PATE2, MAP7D2, CSTPP1, PTCD2, MMACHC, FOXR2, TMEM245, MED4,
BRCC3, CGNL1, ASB13, PARVA, ANKRD26, POM121L2, SFRP1, NAP1L2, HERC2, RALGAPA1, TULP1, KIF13B, MTREX, H2AZ1, PHPT1, INKA1, TRIM37, TLX1, DNLZ, LOC81691, ARMH4, SLC12A2, SCFD2, MTAP, DTNB,
PEX14, PIP4K2A, KCNIP1, FAM199X, BARX1, M6PR, SURF2, GPX4, EGFL8, APOBR, CFAP263, SIRT2, KLC4, CIP2A, TMEM50B, KRT26, COMMD5, ATOH8, SIRT4, INTS1, CLGN, SLC22A8, PPP2R1A, KIAA0930, SRPRA,
BCAT1, TRPM2, RBM12, MTUS2, ANKK1, ZNF217, CSNK1D, PHF24, WNT11, SEC11C, ARL5A, ZCCHC7, TMC2, SLC30A8, PIK3R6, EIF1AD, COQ10A, CPB1, HMOX2, DLAT, NOP53, FAM120A, SSTR5, CDKAL1, RHOBTB3,
MRTO4, DHRS7, HES6, TOGARAM1, MRPL27, RPL4, PKD2L1, ZNF24, KHK, APOC2, LZTS2, PELI3, RILP, CARD19, PLEKHH1, MAP1A, WDTC1, BAZ1B, PTGFR, GGH, SLC25A33, JMJD6, TIFAB, LMTK1, EIF2B3,
ERICH6B, SMYD4, GALNT11, CLTA, CSRNP1, CPEB1, ALG1, GCM1, KIAA0513, ERCC4, CTIF, ATAD2B, ARSI, GBX2, PEX5L, PAQR4, ITSN1, GUCA1B, ITGB1BP2, RAB3IL1, TSPO2, BRF2, CCT6B, MYBBP1A, SCN4B,
DYNC1I1, FBXL15, PCDHB15, TKFC, TMEM132C, APOOL, MECR, P2RX6, IVD, IDUA, LGI2, FNTA, TUT1, SNORC, SLC45A4, TCAF2, S100G, BPGM, GMNN, GOLPH3, RBM18, MYH11, RASSF8, RAB3A, INPP5B,
THEM6, PLK4, CCDC77, PGS1, SERPINB1, ACAP3, TFAP2A, ANKIB1, POLR2J, SPRYD7, LIAT1, TIMM50, PRDX1, KCNA1, FKBP14, GAS1, PSTPIP2, DRC4, EIF5B, CASP9, FBLN5, PHLDA2, TTYH2, LSG1, OR7C1,
NCAPH2, USP25, COLEC10, C2CD2, SLC25A12, HAUS3, TCIM, SNRNP25, LIF, UVRAG, NLRP10, CNTNAP1, TOR1B, OLFML3, GMDS, SLC25A20, PPP1R14B, EIF2B4, PDHB, MAPKAPK5, PCDHB11, CCDC89, GJA8, SDF2, MTF2,
SMS, PROCR, RPP14, DHX57, AIFM1, CDH7, GTF2B, LRIG3, ODAD3, LAPTM5, GNG3, ACSS2, SLC45A3, DMAP1, FCAMR, YIF1A, LINGO4, NOP10, PRMT3, PPA1, CAB39, GATM, LIFR, OLIG2, GNAZ,
H2AJ, ATP5MG, ARIH2, GSR, SMCR8, APOBEC3B, CD302, BCKDHB, FSTL1, HOXC4, CAMKMT, YAE1, RBP3, NR6A1, ASAH2, ABHD8, NCOA7, GJB3, AKAP6, AMDHD2, SLAIN2, EIF2AK1, NOL8, JHY, SLC38A9,
FLVCR2, CAPZB, CMAS, TDP2, MCM7, EVI2B, TCAIM, ITIH1, PRPF8, ALDH9A1, ARHGAP22, AOAH, RARS2, NUTF2, GRAMD1B, PAN2, TMEM238, NEK2, FRRS1, NUDT4, TEN1, CASTOR1, R3HDML, DHRS11, ABCG1,
KANK2, ARHGAP17, PHOX2B, NKIRAS2, TLCD3B, FCER1A, COPS7B, CHGA, ZFTA, FAM241B, DGCR2, MOGAT1, ATMIN, PDCD6IP, ZMYM1, VPS37C, LCN2, PPARG, ATP6V1B1, SYDE1, TM4SF4, FAIM2, F13B, TRIM33, HSPA4L,
USP36, LRFN4, ERAL1, TNMD, REX1BD, TUBA1B, PGBD1, TRAPPC2, IREB2, CLIC5, PRDM14, CPLANE2, GP1BA, IRAG2, ZNF691, GARS1, FGFBP3, ATXN7L3, SEPTIN10, STAP1, KGD4, CLPTM1, EDF1, ZNF646, ITFG1,
TRAF2, TMEM248, HLCS, PRR5L, TMPRSS6, IL18R1, CHPF2, BIN3, ZC3HC1, KRTAP13-2, CDK19, NTF4, DBP, BCL9L, C5AR1, CTRB2, CYBC1, IGFBP7, GPR119, PSAT1, B3GALT5, TSPYL4, ENTPD3, CLASP2, KCNQ2,
CSRP3, FBXO31, TAS2R4, SART3, COX6B2, FBXO2, SARM1, TEX30, PHGDH, MMRN2, SZRD1, CCDC102A, TMEM151B, CPA6, PHOSPHO1, IGF2BP2, CUTC, RABEP2, IQSEC3, HSH2D, TAF3, DDX42, TENT5D, MED20, KARS1,
MAPK13, GNAT2, SCYL1, ZNF764, PACSIN3, ROGDI, FBXW5, MECOM, MRPL37, TIMM17A, FKBP7, C1orf35, CUEDC2, CTSE, CCDC120, EIF5A2, SIGMAR1, ACTR10, TAF4B, IFT52, MBP, ILRUN, B3GAT1, MYADML2, MNS1,
UPP1, ACADSB, BAZ2B, BAHCC1, PLIN4, NARS1, ELOVL3, UBQLN1, VAMP7, MSANTD1, GJC3, TGM6, TIRAP, PC, NUAK1, OSGIN1, MIDEAS, E2F4, PLP1, GXYLT1, DIP2B, FUNDC1, PRSS38, GNPTAB, DHCR7,
IL17D, ZFYVE9, AZI2, ACACB, ASCC3, ADRM1, PSTK, TCL1A, MARCHF2, TSEN2, DAAM2, SDHAF2, LOC152586, MS4A6A, PLK1, CLIP4, SCN1A, FBXO36, KCTD15, RCBTB1, FSCN2, TKTL1, UEVLD, GJB1, APOA4,
HGSNAT, ENDOV, KCNJ10, NDUFA12, INA, UNC13D, LRRC59, SLC39A14, TMEM97, USP42, BAX, BMP5, CAPN2, RTP4, SYTL2, MOV10, WBP4, EPHA10, OR51F2, BCL2L2, PTTG1IP, KASH5, TRIM29, TAX1BP1, ATP11C,
RPL18A, TBXAS1, DRC3, FEZ1, FAM180A, SMIM3, RBM48, DDX49, BRS3, SLC39A8, NDUFB6, FARSA, MIGA1, NUDT19, KIF5B, NCAPD2, FLYWCH2, LRP12, CBX8, MIA2, CRYBA2, XAB2, ADI1, TSPAN17, RBCK1,
CMTM5, SNRPD1, CCL20, MAP2K6, BSND, SI, ACTR6, SPIRE1, OR5I1, RBM19, SLC43A1, TOP1, MYCL, RNF126, SMC5, PRUNE2, VARS2, TAL2, NUDT21, ST8SIA6, FLI1, CCDC154, LTV1, PAQR5, PLEKHG6,
ZNF639, ERCC3, MPND, NCK1, CRB2, DPYS, TIMM10B, RTP1, TMCC2, MAB21L1, ZNF48, ATP6V0A1, PYCR3, ORC5, ALS2, FBXL17, KHDC4, ACTC1, C5, SOCS4, PDGFRL, UQCRHL, UBXN2A, KIF6, FBXL4,
SMIM8, PHF21A, EHD1, ARL1, QDPR, GIMAP6, GPR65, KDM8, CALHM4, DFFA, RSAD1, EFCAB14, COX16, HSP90AB1, GDI2, UTP6, BLNK, UNC119B, VPS8, SEMA3D, FTSJ1, MYO1A, TFPI2, NR1D1, KIF3A,
COQ10B, TPT1, PDE12, NUP42, TRIM16, TREML2, RLBP1, MID1IP1, B4GALNT3, COPE, RNF20, DENND4B, MBD1, HIRA, HSPB2, ZFAND1, MFSD6, COX10, TMEM26, LRRC8E

Low expression (573):
AVL9, ZNF790, NADK, ARPC3, SERPINB7, PITPNM3, CASR, TNFSF8, ADAM10, PTPRN2, RAB20, CCDC97, RPL3L, CDC42EP4, TPM3, CXorf66, CARD6, TMEM179B, TAF1, LIMD1, BBS1, SRSF2, SIL1, CEP95, PXYLP1,
SLC1A7, BTBD7, PMEPA1, KCNMB4, CPNE8, RHBDL1, MYBPC3, ALPK3, TMEM74, PTPRU, TLCD2, FBXO17, FER, CBLL1, RNASE10, TLN1, CCND1, PCP2, PTEN, SYT9, LDHA, RGL3, FBXW4, OR11H6, GALNT16,
KLK7, AMT, FERRY3, DMRTA1, MAJIN, FAM229B, SAMD12, COPZ1, OSBP, AGO1, KCTD19, SLC2A13, SSR4, VRTN, GLI1, PHYH, ADCY6, TNFSF4, HDDC3, MBD6, FLRT1, CHAC1, HIPK1, RCOR2, TOLLIP,
ANKRD39, PIK3C2G, CRYM, TSPAN31, SLC35F1, DLGAP5, CASP2, GUCY1B1, CAMKK2, STOML3, FAM181B, BAIAP2L2, SSU72, COPZ2, TBXT, FAM76A, ESYT2, MAP3K2, NPEPL1, GRPEL2, RAVER1, MCFD2, TPD52, NBEA, IRX1,
TSPOAP1, MYO3A, RFC5, BATF2, RD3, STX11, TMEM200A, OR4N5, SOX12, IGSF8, TRMT1, LRRN2, MALL, C2orf81, DAO, AGR2, PHF2, RGS8, OSGEP, NOL4L, PTK2B, ALG10, SYNPO, IRF7, B3GALT4,
ZNF462, TSPAN11, FANCD2OS, ORC6, SESTD1, TRUB1, DNAL4, NIN, BUB3, MED16, SARAF, NAGS, DRC1, PDYN, PGRMC2, BEX4, SDK2, TBC1D8, SLC10A5, ANKRD1, FOXP4, EXOC3, MEA1, EN1, PDGFC,
PSME3IP1, FANCB, TAF12, MAOA, AMBP, ABHD14A, PDZRN4, ABL2, CELF4, CFAP251, ACTN1, SYN2, CHMP2A, DCTN4, RREB1, KLHDC8B, DNASE1, IFT122, EVX1, ZER1, KPNA7, GAPT, SLC9A2, ARK2C, BUD13,
MOV10L1, GPA33, SYNGAP1, MORC2, OPN3, MTA1, GNAI2, CDH11, GRIA1, TMEM109, BMP8A, MYO3B, COL25A1, NOBOX, GLRA2, HSPA2, REM1, KCNA4, SPINT2, ZNF780B, SLIT3, ADGRF1, GORASP2, ZSCAN22, PCDHB1,
ARPC2, EHHADH, STK32B, HELZ, NPAS2, KHSRP, CEND1, GPBAR1, KLRB1, LOC100506944, SPN, CIMIP2B, LRRC8D, CCDC90B, DZIP1L, NOS3, CPSF6, ZDHHC6, PHF13, SCN2B, ZBED3, NEK6, VLDLR, EDC4, GGPS1,
CELSR1, SNAI1, CTH, NTN4, ZW10, TMC3, PTPRO, ROS1, CBFA2T3, POLDIP3, FEM1B, SPCS2, SUSD4, FBXL16, SFXN3, VAMP3, SREBF2, EME1, CCDC71L, ZNF25, FAM117B, QRFP, NEURL4, SEMA6C, SLC30A1,
PASK, POLL, PRPF18, GPRC6A, FAM91A1, PLCD3, RPAP3, PRRC1, USP28, FXR2, ENOPH1, NDUFB10, CD36, KPRP, ASCL1, PEX11G, CUZD1, RPL30, CRMP1, P2RX2, LGALSL, SCN3B, LARS2, STX5, KDM6B,
RNASE9, ENKUR, IGF1, VHL, CEP89, SENP2, ITM2C, GTF2E1, GPR22, RNF10, OR56A4, ETFDH, PTPN1, MYO1B, RBM7, CSTA, MARCHF10, SLC44A5, SCN7A, ZNF319, NAGK, CLPX, ANKS3, NR2C2, MEX3D,
AJUBA, CACNA1D, TFCP2L1, CBY1, CLDN23, CNPY4, ZDHHC7, C12orf57, TMEM132D, ATAD5, MINDY1, C1orf146, MMP16, IGHMBP2, KRT17, RAB11FIP3, PPP1R2, IGSF21, TOX4, NELL2, PRPH2, TMEM201, HSPA12B, LTBR, RAB1A,
TMEM229A, CNPY3, VIPR1, TNFAIP3, STEAP3, MBD4, PLCZ1, ADGRA1, TNR, TMEM176B, PPP1R18, GLB1, NECTIN3, SRSF9, PI4KA, GTF3A, SH3PXD2A, LCA5, MON1B, GARIN5B, CCDC175, GOLM2, RMDN1, GABRD, TFAP2C,
ADAMDEC1, CXADR, MAPK4, MIB1, PGR, CPSF7, IRX6, SETDB2, EEF1B2, CLINT1, VPS33A, CDIPT, CACNB3, SCAI, ZNF428, OPN4, RNF151, CTRC, TMEM209, KPNB1, MTCH1, RIPK3, ESF1, EPOR, TBX6,
FAM120C, ART1, CGREF1, CD2AP, CLPS, RSBN1L, GPR153, CCL13, CXCL2, AFM, VAMP4, FRY, LIG3, BPIFB2, SMAP2, ADAM30, NXPE4, SYCE3, MFSD11, PPRC1, MED10, ZNF513, CEBPD, CHD5, DNAAF19,
OVCA2, PODNL1, MBOAT7, SPATA24, TMED10, ANKRD52, XRN2, SLC24A4, NPAS1, SERP2, FMNL3, NHERF4, BRD9, TMEM138, FKBP5, CPNE5, PPP1R14C, BRIP1, MSI1, RPL19, HEY1, SIN3A, P4HA1, SPRED3, PEA15,
KATNA1, GPI, DAND5, JPH4, RTKN2, SNX10, STOM, RRAS2, SHISA2, KRABD3, RDH10, SHPRH, FYB1, RXRG, MDP1, C4orf36, CCNYL1, ZMYND8, LYRM4, PSPN, TBX3, FBH1, IFT27, SEMA3C, GRIK5,
CADPS2, LENG1, ANKRD44, TIPE3, RGL1, C6orf141, GDA, LCN12, MED17, RAB3C, SSMEM1, KIF23, STX12, PDZD11, PIWIL2, SDK1, CFAP95, ADGB, NFE2L1, CCNY, C10orf90, SRSF3, CCDC138, DAPP1, SPRYD3,
ZBTB33, DMBT1, MAGED1, RNF215, HPCAL4, BRINP2, SIM1, CDH9, SRD5A1, CELF5, KAT8, NET1, CRYBG1, KANSL2, ZFAND3, SEC61B, TMEM38A, AMIGO2, ADGRB3, SP4, NFYA, PDE5A, ARL6IP5, FLII, ACTR1B,
POSTN, MFAP3, HMCES, ERCC1, EFCC1, MARCHF4, PCDHGA6, LAMP3, MPEG1, SMPD1, PCDH8, CABP4, GJB4, TSSC4, GPR142, KCNQ5, SHISA9, AQR, ADAMTS18, SAYSD1, OTOG, CAND2, ING2, WDPCP, CIMIP6,
GRM1, GEMIN6, CPNE7, RGS18, RRP15, CERT1, C14orf119, RBM15, BAIAP2, C8orf76, SHCBP1L, LRR1, CACNA2D1, CDADC1, LOC728392, KNSTRN, TBC1D32, SUCLG2, SLC39A6, PPEF1, ANKRD6, KRT40, WFDC1, PPIC, MPV17,
LMOD3, AGAP2, AUTS2, GATAD2B, SFI1, HSBP1, PROX1, SLCO6A1, PDCD4, CYC1, RPL27A, AKNA, TENM4, TAB1, UCK1, LOC100505767, EPS15, FAM81B, NSD3, TIAL1, GLDC, WIPI2, CAMK1

Set: superficial stratum of r5Tr
